# TCP15 binding targets

Organism: Arabidopsis thaliana
Source: Plant Cistrome DAP-seq (O'Malley et al. 2016)
Assay: DAP-seq on native, methylated leaf genomic DNA
Peaks: 995
Target rule: peak summit from 1,000 bp upstream to 200 bp downstream of the gene start

Genes with a peak near their start (439):
AT5G45210, SNRK2.4, AT1G20870, AT1G05860, PIPK11, AT5G64790, NAC044, MYB17, RPS15, AT5G06970, AT3G06142, AT5G17350, LBD4, AT4G14350, NPSN11, ZIF1, EPC1, AT1G63640, AT5G41560, AT4G16750, NRAMP1, ARI11, AT3G15200, NAS2, MAP65-2,
GUT2, AGO9, MYB79, DAN1, AT2G45590, AT2G41780, ZAP1, iqd2, AT5G62570, TMN1, AT3G18770, AT5G48220, AT3G27210, GT2, AT5G40060, CMPG2, PIL2, AT4G35880, AT1G12230, AT5G15948, TPPI, AHL22, VLN1, GOX2, AT5G65470,
AT1G23890, PPa5, INV-E, TPPH, AT5G57887, TIP1;3, BGAL1, AGO6, AT3G50340, AT4G01328, AT2G21520, AT5G56460, AT2G15500, AT4G39360, AT3G46540, RAV1, AT1G02670, AT5G55840, AT3G53950, AT3G57810, DCP2, AT1G76460, WRKY39, AT3G42380, AT5G27920,
AT4G34975, AT5G55180, AT4G30830, Fes1B, SBE2.2, AT1G70750, AT3G61826, AT1G70185, AT1G60890, AT5G33421, AT2G41231, CCA1, cpHsc70-1, AT5G18590, FBH3, AT1G05136, AT5G40855, AT4G26555, AT4G10940, AT1G13530, AT5G22520, DMS11, ACR9, AT3G62060, AT1G01453,
BBX16, HAM4, BGAL12, ABCB21, AT2G43370, AT2G43340, RPK1, PLDALPHA1, UBC25, AT4G24290, AT4G17670, AT2G23020, AT1G71210, RDUF1, RLP42, AT1G43624, BON2, CAS1, AT1G77040, NEF1, AT1G07885, AT5G52330, LBD41, DDF1, AT5G02340,
CIA2, Tic62, CSY3, RBL14, AT3G43270, AT5G56240, AT5G37570, CHR42, AT3G32940, AT3G19970, AT5G12220, WRKY21, EXL3, SPL1, GBF2, WRKY32, AT5G15853, APX1, AT1G61640, AT2G33280, COR314-TM2, AT1G31319, BT2, WRKY11, XIH,
AT4G02860, MYB120, AT2G36370, CYP71B23, NADP-ME3, AT1G64140, SBH2, ARK2, AT1G42120, SCPL49, BT5, AT1G09421, AT5G24610, AT4G01130, AT3G14410, AT1G02660, ACP4, AT1G12990, AT3G55735, AT1G01320, AT2G47370, CESA5, AT4G31441, FLA9, HY5,
AT1G33910, SPIK, AT1G25520, AT3G46430, GAMMA-ADAPTIN 1, AT1G70190, AT1G05650, VMA10, UMAMIT10, AT3G58730, AT2G47380, NET3A, AT5G03310, AT2G46000, AT2G39950, TIC, AT5G49120, AT3G04000, IQD1, AT3G06470, AT3G01400, AT2G11405, AT3G29791, AT5G54865, GGH1,
AT1G20875, AT3G13880, AT3G56320, RBP47B, AT5G21940, AT2G46580, AT5G15950, AT5G05910, PAP1, HA2, AT3G08762, AT4G01330, AT3G41761, PnsL4, AT5G14790, FLA12, BON1, ATLP-1, AT1G79470, ERS1, AT3G20300, CDT1B, EBS1, AT4G30780, HLL,
RABA4B, AT3G10415, AT5G41680, SPD1, AT4G07380, AT5G40860, ARF19, AT1G80130, AT3G50651, NIA1, AT5G14690, AT5G64780, AT2G01023, AT1G80831, RABA4C, AT3G57880, CLPB4, CAT8, AT3G17020, GTE2, AT3G63270, ATRER1C1, SHV3, RLP39, AT5G47430,
AT2G25520, EXO70A2, AT1G22065, BEH4, AT4G25070, AT3G32030, UBQ10, AT4G17560, AT5G49138, AT4G26770, COP1, MYA1, AT5G21020, GolS2, NAGS2, IAA10, AT4G07524, NET2B, YLMG1-1, AT4G39985, AT5G39020, MIR156h, MIPS1, AT4G14200, AT1G64142,
CRN, AT5G57580, GLR5, AT5G14230, WDL1, AT5G13560, AT1G20070, AT1G15810, TPR2, BBX9, AT1G15800, AT1G69000, SNRK2.10, AT5G06980, VEL1, NUDT16, AT5G57885, AT4G04190, AT3G07425, MT2B, AT5G67455, RBP47A, AT4G28240, GID1B, CES,
AXL, PIP3, EXO70H4, BGAL10, BRM, AT2G42150, BBX28, AT5G59020, AT1G74360, AAH, G3Pp4, GATA12, ABCB23, AT2G23650, AT3G44380, AT5G16250, AT1G06002, AT1G28400, CESA6, POM1, AT4G34750, AT4G02800, AT1G78230, AT3G15585, MRLK,
BES1, NTF2A, AT4G02250, AT5G66290, BIO2, AT3G12590, NEK4, RPN1A, COL4, CXIP2, AT2G41770, AT1G04150, AT1G12490, AT5G20430, AT2G13720, KIPK, PUB9, IAA11, CIP1, ARP4, AT5G41670, AT2G46380, AT3G56330, UBP15, AT3G24780,
OASA2, ASE2, AT4G35320, AT2G42100, AT5G21280, RBR1, AT4G20930, AT3G31051, SPL12, NAC004, HSFA3, AT4G29310, iPGAM1, INT4, KAK, BIM2, AT4G25260, ATHM3, AT1G07870, AT4G31615, AT4G24610, RSZ21, AT1G20880, AT4G30940, AT1G78760,
AT2G44660, AT3G09140, AT5G38300, GLY3, FTSH11, SIG4, FRO8, WIP3, AT5G40050, AT5G02580, AT1G62290, AT3G12290, AT2G44830, AT5G57000, ELF9, APC6, GBF3, AT5G24820, ECT10, NAC3, CER1, OFP1, AT1G71110, TBL10, XLG1,
GTE7, AT4G35750, AT4G10010, AT5G24155, AT3G15220, AT5G57410, AT3G50650, WRKY47, AT5G43185, NIMIN-3, NUP1, Iqd4, STO, BZR1, AT5G66770, AT1G79030, AT5G39010, AT3G04850, AT5G24810, APG8H, ZFN2, AT1G20890, AT5G41675, AT1G31870, AT2G35880,
AT1G66290, CYCA1;2, ERS2, AT4G35335, LBD18, AT5G05050, AT5G47435, LAC16, AT5G11230, COL1, HY2, RHA2B, RHD3, MGP3

Family: TCP
Product: TCP family transcription factor
GEO sample: GSM1925643
